Gene set: Piriform area, molecular layer
Species: Mus musculus (genes given as human orthologs)
Database: Harmonizome dataset Allen Brain Atlas Adult Mouse Brain Tissue Gene Expression Profiles
Set type: tissue
Association: gene-tissue associations by differential expression of gene across tissues
Measurement: gene expression by in situ hybridization

High expression (467):
TAFA2, PHYHIPL, FBXO34, PRKAR1B, BCL7C, ZNF366, MAST3, STMN2, ZNF697, CASP3, CETN2, DKK2, PLXND1, RRAD, UGT2B10, PCIF1, RSRC1, INS, EPHA10, JPT1, PCSK9, PID1, PHF21B, HIPK4, ZNF777,
STRA8, IRAG2, ACER1, NMT2, ECD, RUFY1, GPR162, SAMD4B, PIK3R2, FYB2, PTN, SCUBE1, PRICKLE2, SNX18, TCTN2, HS3ST1, PRPF39, FAM163B, FBXO45, PPP2R2C, KLC1, NWD2, OTUD7B, RAB1A, INTS6L,
CLK2, NAB1, MBLAC2, GNB1, COMMD10, ZC3H12A, TXNDC15, SEPTIN5, PDGFA, FBF1, EPHA5, INTS7, RAB12, CCNE1, ERC2, UBE2C, PPFIBP1, OLFM1, NPBWR1, NAPB, TYROBP, PSRC1, FAM3C, ENDOU, MXD4,
MED10, CDC42SE2, TSPEAR, CEP95, TECPR2, DOCK3, IFT56, JAZF1, MCEE, RPRM, MUC20, CNTN5, GPATCH1, OTUD6A, GTPBP2, ZC3H18, AK9, CRY2, SPPL3, NLRP4, MSC, FILIP1, ANKEF1, C5orf52, DKKL1,
PIK3AP1, TNNT3, ESPNL, ZAR1, ROBO2, PGBD1, BLM, MCM2, HSPA1L, PDZRN3, DDA1, FBXO6, C19orf67, DAB2IP, NVL, APOB, TMEM35A, NRN1, ACTR2, CHD5, MICAL1, LRFN4, IL27, EFL1, OXCT1,
UNC13B, OTC, LRRIQ1, ANKRD13C, KICS2, CORO1A, DISC1, FGD2, FRAS1, RNF25, GIPC1, FUT2, CHRND, GRAMD1B, ACKR1, MORC2, FAM124A, SLC68A1, NRTN, SYNPO2L, DLGAP3, MATN3, KLK5, RNF130, NPM2,
PRKCQ, TYW2, NQO1, MAP4K1, ZNF469, RSPH4A, KPNA6, FJX1, C1QTNF4, PICK1, TFEC, MYH3, DDX27, TTPAL, ZWINT, RAC1, ADAMTS8, SORCS3, PKN1, PRX, ABCG8, FSD2, NOCT, ZBTB34, POLR2E,
TCERG1, DYRK1A, HACE1, ADORA2B, SLC39A10, NR0B1, PSMC3, CAVIN3, GUCY1A2, POC1A, MALSU1, DNAJC10, SERPINI1, SEC63, HACD2, RTN4, TRIM60, ABR, LACTB, PDCD4, PDZD11, IL13, BKGD, BMP1, FUT1,
PRR14, SHANK2, ITGA2B, PDE4B, PADI3, SPEG, PKNOX2, IGFN1, TMEM120B, ZNF446, MAT2B, ASGR1, MPP2, EGR4, ABHD12, CDHR1, PPP1R1A, AP4S1, MAN1A2, APBA2, FAM241B, IRX6, CPPED1, USP16, ERN2,
BRAP, MGAT2, CDK5R2, QTRT1, NPEPL1, CACTIN, DOLPP1, MYOG, POLH, MYO9B, FCHO1, NANOS2, AMMECR1L, CD19, HSD17B14, SPMIP3, NDST4, IRGC, TENM4, TMA7, KRT34, STXBP5, KCNK2, GPRIN1, CRTC2,
LRRC57, SAA1, TTC9B, IRF2BP1, DAB1, XKR7, SMC1B, WDR47, KRI1, CMPK1, HNRNPUL2, TTLL1, FIS1, SGTB, LAMC2, MRPL27, MND1, MMADHC, INHA, MTCL3, LSM14B, ABHD16A, PPP1R3C, PIBF1, CDK7,
MCL1, BBIP1, NSUN5, NAV1, RHOBTB2, IL1RAPL1, B4GALT6, LRRC41, TIAM1, CD40, AP4E1, EHBP1, MSTN, NT5C2, CAMK2B, JMJD4, UBL4A, SEMA6B, ZMYND15, LRRC73, ELP6, KCNH5, RMND1, NABP2, GPR152,
BTAF1, SCGB3A2, LRRC66, EPHA6, GADD45G, MPIG6B, ERCC4, SLC9A4, PPP4R1, LARS2, ARID4A, TPR, SAPCD2, SLC17A4, APOM, LIPG, ZKSCAN8, RARS2, COMMD3, COX17, SLC22A1, ZNF410, RNF217, ARHGDIA, CTBS,
SH3RF1, LYPD8, PEX5, TOX3, MAK16, KCTD14, IL34, NEGR1, IMP3, MRPL58, GSG1L, CIMAP1D, MCRS1, IGF2BP2, NFATC4, DNASE2B, ADGRB1, TSPAN7, RAB11FIP3, E2F2, ODAPH, AK5, BMP4, KLHL41, HIP1,
ALKBH8, ERP27, POLR2K, BCDIN3D, MEF2D, OTOA, LRRN4CL, CCDC39, NCBP1, SLC25A23, BRPF3, SERTAD2, GASK1A, GMEB1, TMEM247, AMBP, EPHA3, SYT17, ITGAV, RBM7, SF3A1, CNOT7, ACTL6B, CWC27, USP46,
EXTL3, NDRG3, SLITRK5, RNF138, RPE, PCLAF, CARM1, SSB, ZNF436, FAM131B, SERINC1, DHDH, CAP1, MEP1A, CBFA2T2, DRP2, ZBTB48, GATA6, PPP4R2, C10orf62, YPEL5, RBM26, HILPDA, PTPRG, TSSK2,
DUSP4, SV2B, IFT52, FFAR2, PCDHB14, C11orf97, EIPR1, ZFAND5, POLD4, ARPP21, FGL1, B3GAT1, SH3BGRL3, ATP2B2, TRERF1, AQR, CHN1, MRPL44, MYO18A, NT5DC2, FRZB, APOL2, PPP1CA, GNAT3, BIRC7,
DCBLD2, PAK6, RGS14, ARFGAP3, MMP16, GNB5, KCTD11, CCDC57, CREB3L4, HSP90AB1, VSTM2B, PADI1, NAGK, BRINP1, SLC9A9, CCR8, GPR158, ATP2B4, EVC2, PTPN23, ZNF280B, MTARC2, MAP9, SLC35G6, NSMCE4A,
STUB1, AP3S1, SNX10, ZBTB10, ZBTB2, UBE2R2, PPM1L, PCDHGC5, ST14, SBNO1, PITPNM2, SUSD3, XRCC6, DPF1, ACTN4, SBDS, TAS2R42

Low expression (784):
ATP7B, DNAJC3, EPCIP, GJB6, PALS2, LOC101928991, ARHGAP12, TAOK2, ANKRD55, ITGA8, AGMO, IGSF5, P4HB, ZNF566, DDIAS, CTRC, CCDC61, ADGRV1, ADGB, MTM1, P2RX6, TMEM41A, NKAIN3, HYAL4, TMEM190,
AGBL1, ZPBP, GET1, OR51E1, SLC15A4, NXPE2, HES7, SAMD3, WNT2B, SYT8, NKAIN4, NEDD9, CD46, ZNF726, ACADL, AHNAK, MC3R, AVP, ZNF689, PREX2, IQSEC1, SEMA4G, LMTK1, CAMP, CXCL6,
CAPN2, TMEM234, GRAMD2B, STK36, HORMAD1, KRTDAP, DENND2B, PYROXD2, CSF1, KCTD5, PHLDB2, OR2AG1, OR3A3, RBL2, SLC35F4, KCTD8, RASSF4, PCOLCE, ERMARD, SLC25A34, OR51S1, ALDH5A1, NMRAL1, CTIF, MSTO1,
SCNM1, ITIH3, LYZ, MAEL, SFXN5, PRKRA, FBXL13, PLG, OR51A7, CP, ZNF559-ZNF177, SERPIND1, SLC7A5, TCF12, RTTN, HCCS, MICALL2, IFT70B, IL1B, SAXO6, RASSF8, RPL12, PRSS41, LRCOL1, DLEC1,
USP40, CAPNS1, ADAM30, CRYGD, HOPX, SPAST, TXNRD1, OR8I2, SLC16A1, CHRNA9, MXRA8, TEAD1, CCDC38, NSUN3, ATP13A5, GPR139, CREBL2, AK4, SLC25A10, CUZD1, B3GALT5, PNKD, ABCA13, EDIL3, DTX1,
PTGER3, ANKRD22, PLD5, CDH15, SMARCD2, SPO11, SLC25A13, CTNNA3, TPCN2, HTT, LY86, SMC6, PRDX1, GYS2, SLC6A13, ATP7A, KHDRBS2, AIG1, OR6N1, CAPRIN2, TSACC, CD151, ETNPPL, HYKK, GFER,
SACM1L, ZNF605, CTRL, USP25, BTF3L4, GGACT, EXD1, DKK4, ADAM29, RPL19, PMP22, ATP13A4, HDLBP, NTN4, GMNC, NIPA2, DDX31, RAD51D, PKHD1L1, RARRES2, ODF4, KAT2B, IL1R1, SCAF11, CNIH3,
MEX3C, GBX2, CCSER1, ZFP41, NRBP1, OR52B4, SNTB1, OR11A1, C21orf91, OAZ1, RAB20, RALGDS, GP2, STARD9, SCG3, SLC4A9, PLCB4, NFATC2IP, USH2A, CPXM1, ZNRF4, ZAN, SREBF1, ACHE, RPS11,
CCDC146, NUPR2, SORD, OR2B11, LYRM9, COL13A1, TAF9B, SNAPIN, KCNJ13, RGS5, OSBPL9, LDB1, HMX1, SPINT4, EVA1B, CR1L, ANXA1, IK, HDHD2, NEURL2, RPS15A, TUBB1, C1S, ZNF658, DIAPH3,
TEX26, B3GNT5, EZR, CCR4, AP5B1, UBXN7, RAB21, ABCD3, CLDND2, GIP, OR7C2, KCNH8, PIK3CA, HVCN1, ARHGAP28, EBF2, JAM3, PRIMPOL, UBE2J1, SCARB2, TAS2R13, MTHFD1, B3GNT1, CD164, TCIRG1,
SLC2A4, PEX16, ATP2A2, LMO4, SOSTDC1, ZKSCAN2, CALHM4, IFNK, BCAP31, CYP2J2, UBFD1, HECA, CD207, PYGL, AIF1, ACSS2, FANCM, TSPAN12, FZD6, OR6F1, NSMAF, CLDN7, ACLY, CECR2, DMP1,
SHD, RNF13, RP1, USP35, OXA1L, GLDN, LY6G6D, CABYR, SLC28A3, DBR1, TMEM126B, PTGER1, CFH, UNC93A, CERS2, EMB, CDNF, ADGRE5, DDX55, CD82, TTLL10, HK2, KRT14, MLANA, GRIK4,
TRIM6-TRIM34, CRBN, GPC4, DSCAM, CEP192, CMTM8, RASGRP3, PLOD1, OSBPL7, SLC15A5, TPO, SORBS3, PPA1, FASN, THADA, KCNG2, P3H2, ZYG11A, SERPINF1, CRYAB, MAGEA11, VWCE, DOCK10, TPRKB, LSM6,
MS4A8, RXFP2, LRRIQ4, AMIGO2, TMOD2, TTC1, OR10J5, ELOVL6, PSMB7, CAT, BCAM, TMEM132C, USP54, GPAT4, CSRP2, PAQR8, TRPM6, CRYGN, UBD, SLC11A2, MYL2, EIF3E, CYP27A1, ANKRD24, KIF13A,
OR51I1, CDH5, SETBP1, VWF, UCK1, SNX32, SUV39H2, TNS1, TEKTL1, PREP, PCM1, CD63, FADS6, SPRYD7, MRPS11, HCN4, C1orf50, NDUFA3, AKNA, LPAR1, ALG2, NRP1, SLC10A4, CCDC121, SMARCD3,
PKN3, SLC39A13, ATP11C, TTC4, NIPAL4, IMMP2L, RPS17, KCNE3, LGR4, ITGB1, AGTRAP, SYMPK, CSHL1, IL10RA, DPT, IL17RB, MCUB, NDE1, MRPS15, EEF2, MAP2K7, HSPD1, ELF2, RPL13, LTAP1,
GNPDA2, TTC36, TVP23A, ARHGEF10L, MCM8, SMARCAL1, ABCC4, KLHL25, LRPPRC, ZNF692, DNMT3B, ABHD10, TAFAZZIN, MAGEH1, LAPTM4A, TMBIM1, SLC25A29, LTBP3, AKAP12, CACNA2D3, LRRC3C, PRPF4, LAD1, NUP160, CALU,
TPD52L2, PIWIL4, FGFR1, ATE1, ATP11A, DOP1A, INSL6, GSN, CLIC3, SELENOP, ZNF567, HIGD1A, ATG2B, HJURP, SPAG4, LCA5, ELOVL5, OR52I2, WSB1, HSCB, FGFR3, CNKSR3, HTR2B, GAB1, VEGFA,
CDHR4, GSDMD, WNT6, KIAA1328, SAMSN1, CASP9, PLCB2, TRMU, VPS35L, BTN2A2, TIE1, HUNK, HOXD10, OR4C3, PKNOX1, TSC22D3, TTYH2, CD93, COL4A5, RPN2, CD55, USP51, DYNLT1, USF2, LRRC34,
IRF1, ZFP69, ACTA2, PBX1, CACNA1G, UBE2L6, SLC8B1, DENND4B, SEMA4D, GALE, NBAS, TAS2R60, RNF6, SCRIB, DAAM2, SEPTIN9, EDNRA, KCNJ8, GPT2, SLCO3A1, KRT26, HOXA5, ELMOD3, GUCY2D, NINL,
TAS2R1, GBA1, ISCA2, GALNT17, HOXC9, DDX60, SLIRP, ACSL5, CBR3, DIP2A, PRR5L, ARHGEF40, TMPRSS11F, ADIPOR2, LSAMP, CFL2, RIMKLB, PHAX, RPL14, ABCB10, TIMP4, NRSN1, QRSL1, ECI2, CCL25,
MROH9, FANCC, IRAK1, ZSWIM2, SNX14, MTHFS, PPARD, DPYSL3, ZNF502, CCDC6, PIAS2, HPGD, AIFM3, KISS1R, PEG3, AHCYL2, NOVA1, SLC32A1, CSDE1, TYMP, FOXJ1, ITGB3BP, OR52H1, TSPAN8, TELO2,
GABRG3, ABAT, PCDHB2, TBC1D25, RGS13, IL27RA, GHRH, MUM1, FAM174A, OR4D5, ZCCHC24, S100B, ZNF205, NT5C3A, SLC6A16, JUND, EFEMP2, GSX1, CTNNA1, CLIC4, OLIG1, PRPSAP2, ATIC, SLC22A4, CYSRT1,
ANLN, TMTC4, CFAP300, CFAP70, CFAP107, OR2C1, ESYT1, PLEKHG2, ACSL1, NDUFS1, METTL26, MKI67, PRKAA1, GBE1, ZNF398, NDRG1, GLP1R, SP1, ZFP90, NPDC1, PCYT2, UBE2L3, S100A1, SGO2, CBLIF,
MCAM, WDR31, TBC1D2B, ALDH1L1, PTGDS, NEMP1, FNTA, ZSWIM5, SLC25A39, ITGA3, MORN2, RAB9B, OR9A2, ZNF296, ERICH6B, HP, SDK2, ZSCAN10, RET, PPP1R3A, OPALIN, ELF4, USHBP1, ZBTB49, MTUS2,
WDFY3, LMF1, SEM1, ANXA9, PLXNB3, NDUFS8, PLEKHH1, CENPF, TMEM176B, ITGB1BP1, HIPK2, GRIA4, ACVRL1, TNRC6A, CLK1, INPPL1, HADHB, DBNDD2, MINAR1, KCNK15, FAN1, PILRA, KRT81, GUK1, ALDH2,
CBLN4, ACBD3, CASP4, PHGDH, AKR1C3, BLOC1S5, PHLPP1, ZFPM2, KLRG2, FGF14, RERG, GRHPR, FAM149A, KLF2, TAS2R46, SCO1, ECH1, ARHGAP27, LGALS3BP, HEPACAM, USP9X, EPS15, NFATC3, LPXN, UHMK1,
PAPOLB, OSTN, P2RX3, CSPG4, STARD4, TBCE, UGT8, INTS4, GNRHR, GLRA2, ING1, SLC44A1, PAQR5, ANKRD65, PRAP1, UNC5B, THSD7B, CD9, PODXL2, LY6D, STEAP2, CLPX, APP, ASPA, LPAR5,
INKA1, NPHP3, ACBD4, ZBTB5, NFIX, IAH1, MAD2L1, RSBN1L, ID3, SYCP3, GPR63, AGTR2, RNASE9, OR1N2, PAQR7, DYNLT3, CBY1, EVI2A, HSPA9, LRRC10, TDRD1, SLC10A6, RPL26, SEC24A, ARHGEF10,
PAIP2, RTL8C, KCNJ10, CA13, ETNK1, C4orf51, ITM2A, ATP1B3, PRR18, MAP4K2, TM7SF3, TSPAN2, SCGN, HSPA13, IL6ST, ZBTB40, CPEB2, KNDC1, CLDND1, FZD1, SNAPC4, TRPM2, NDRG2, AXDND1, PIKFYVE,
ACAD9, MRPL43, TAF15, ESAM, ZCRB1, SLC22A8, WDR59, ARL2, PLP1, COLEC12, CA2, NMRK2, CMTM5, HDAC8, SGK1, ANO4, SLC35H1, SPZ1, PCOLCE2, RNASET2, SNRPN, RINL, SLC23A2, CHAT, HEMK1,
MARCHF3, STAG2, NENF, POLE, ATP1B4, SLAMF1, SMPDL3A, SNX22, GPATCH2
